# CCAR2 (cell cycle and apoptosis regulator 2) (part 1 of 3)

Organism: Homo sapiens
Source: GTRD 20.06
Method: at least one ChIP-seq meta-cluster of the factor in the promoter, -1000 to +100 bp from the transcription start site

Bound genes (9112):
A2M AAAS AADACP1 AAGAB AAK1 AAMDC AAMP AANAT AAR2 AARS1 AARS2 AARSD1 AASDH AASDHPPT AASS AATBC AATF ABALON ABAT ABCA11P ABCA15P ABCA17P ABCA2 ABCA3 ABCA4
ABCA5 ABCA7 ABCB10 ABCB6 ABCB8 ABCB9 ABCC11 ABCC12 ABCC3 ABCD3 ABCD4 ABCE1 ABCF1 ABCG2 ABCG5 ABHD10 ABHD12 ABHD13 ABHD14A-ACY1 ABHD14B ABHD16A ABHD17B ABHD18 ABHD2 ABHD5
ABI2 ABL1 ABLIM1 ABLIM2 ABLIM3 ABRAXAS2 ABT1 ABTB2 AC002128.2 AC002310.2 AC002310.4 AC002470.1 AC003991.1 AC004147.1 AC004233.1 AC004233.2 AC004233.3 AC004584.1 AC004771.3 AC004803.1 AC004825.2 AC004839.2 AC004895.1 AC005224.1 AC005229.4
AC005256.1 AC005280.1 AC005332.4 AC005379.1 AC005540.1 AC005632.3 AC005696.1 AC005786.2 AC005828.4 AC005920.1 AC006076.1 AC006213.2 AC006369.2 AC006449.6 AC006483.2 AC007029.1 AC007216.2 AC007375.3 AC007405.3 AC007601.2 AC007637.1 AC007638.1 AC007881.3 AC007950.2 AC008035.1
AC008280.3 AC008406.3 AC008440.3 AC008443.4 AC008543.5 AC008572.1 AC008592.2 AC008622.2 AC008667.4 AC008686.1 AC008734.2 AC008735.2 AC008738.1 AC008750.5 AC008764.6 AC008897.2 AC008945.1 AC009097.4 AC009107.1 AC009126.1 AC009133.4 AC009148.1 AC009407.1 AC009509.2 AC009511.2
AC009570.1 AC009961.1 AC010205.1 AC010271.2 AC010319.3 AC010327.5 AC010336.1 AC010547.2 AC010654.1 AC010761.5 AC010761.6 AC010894.3 AC010907.2 AC010976.1 AC010997.3 AC011005.4 AC011445.2 AC011466.1 AC011498.1 AC011815.1 AC012313.9 AC012358.3 AC012366.1 AC012462.2 AC012506.2
AC012668.1 AC012668.2 AC013403.2 AC013546.1 AC013549.3 AC013565.3 AC013726.1 AC015795.1 AC015802.4 AC015813.1 AC015849.2 AC015967.1 AC016257.1 AC016405.2 AC016738.1 AC016773.1 AC017083.1 AC017104.1 AC017104.3 AC018521.6 AC018761.2 AC018904.2 AC018926.2 AC019131.1 AC020656.1
AC020765.2 AC020891.2 AC020910.5 AC020978.5 AC021188.1 AC022001.3 AC022007.1 AC022098.2 AC022146.2 AC022201.2 AC022364.1 AC022509.4 AC022511.1 AC022613.2 AC023137.1 AC024575.1 AC025048.1 AC025165.4 AC025165.5 AC025262.1 AC025287.2 AC025442.1 AC026191.1 AC026471.4 AC026803.2
AC027601.3 AC027682.4 AC034102.3 AC040904.1 AC044849.1 AC048341.2 AC051619.6 AC051619.7 AC051619.8 AC053503.5 AC055717.2 AC063962.1 AC064807.3 AC064836.3 AC068025.1 AC068205.2 AC068418.1 AC068724.1 AC068831.6 AC069120.1 AC073050.1 AC073263.2 AC073283.2 AC073655.1 AC073842.1
AC073941.1 AC073957.1 AC074032.1 AC074044.1 AC074050.2 AC074286.1 AC074327.1 AC078850.2 AC078883.2 AC078962.3 AC079305.1 AC079305.3 AC079447.1 AC079610.1 AC079801.1 AC083843.2 AC083900.1 AC084018.1 AC084082.1 AC084864.1 AC084871.1 AC087388.1 AC087392.5 AC087477.5 AC090844.2
AC090912.1 AC091045.1 AC091133.3 AC091173.1 AC091271.1 AC091489.1 AC091564.2 AC091736.1 AC092140.2 AC092620.1 AC092720.1 AC092941.2 AC092944.1 AC093152.1 AC093249.2 AC093503.1 AC093512.1 AC093857.1 AC093904.1 AC096649.1 AC096920.1 AC097641.2 AC098850.2 AC098934.4 AC099508.1
AC099524.1 AC100778.3 AC100791.1 AC100791.2 AC100793.2 AC100830.2 AC100835.1 AC103724.3 AC103740.2 AC104506.1 AC104534.1 AC104662.2 AC104695.4 AC105137.2 AC105206.1 AC106028.2 AC106874.1 AC108134.2 AC108488.1 AC108751.4 AC109322.1 AC110769.1 AC110769.2 AC111149.2 AC111182.1
AC114271.1 AC114401.1 AC114730.1 AC114956.1 AC114956.3 AC116025.2 AC116667.1 AC118553.1 AC118658.1 AC120024.1 AC121761.2 AC123595.2 AC125494.1 AC126773.6 AC127002.2 AC129492.2 AC130343.2 AC130371.1 AC131235.3 AC133550.3 AC133552.5 AC133919.2 AC135048.3 AC135178.4 AC137590.2
AC137630.3 AC137834.2 AC139530.1 AC142472.1 AC145285.3 AC145285.6 AC233992.3 AC242426.2 AC242426.3 AC243571.2 AC243967.3 AC245014.1 AC245052.1 AC254633.1 ACAA1 ACACA ACACB ACAD11 ACADSB ACAP1 ACAP3 ACAT1 ACAT2 ACBD4 ACBD5
ACCS ACER2 ACER3 ACIN1 ACKR2 ACLY ACOT6 ACOT7 ACOT8 ACOX2 ACOX3 ACP2 ACP3 ACP6 ACSF3 ACSL3 ACSL4 ACSL5 ACSL6 ACSM1 ACSM3 ACSM5 ACSS1 ACSS2 ACSS3
ACTB ACTG1P25 ACTMAP ACTN3 ACTR10 ACTR1B ACTR2 ACTR3 ACTR5 ACTR6 ACTR8 ACVR1 ACVR1C ACVR2A ACY1 ACY3 ACYP2 AD000671.3 ADA ADAM10 ADAM11 ADAM17 ADAM22 ADAM28 ADAM9
ADAMTS17 ADAMTS3 ADAP1 ADAP2 ADAR ADAT1 ADAT2 ADCK5 ADCY10 ADCY4 ADD3 ADGRA3 ADGRF5 ADGRG1 ADGRG3 ADGRG7 ADGRL1 ADGRL1-AS1 ADGRL2 ADH4 ADH6 ADHFE1 ADI1 ADISSP ADM
ADNP ADPGK ADPGK-AS1 ADPRHL1 ADPRS ADRA1A ADRM1 ADSL ADTRP AEBP2 AEN AF129075.2 AF129408.1 AF213884.3 AFAP1 AFDN AFF1 AFG1L AFG2A AFG2B AFG3L2 AFMID AFTPH AGAP1-IT1 AGAP2-AS1
AGAP3 AGBL2 AGBL5 AGBL5-AS1 AGER AGFG1 AGGF1 AGK AGK-DT AGMAT AGO1 AGO3 AGPAT1 AGPAT5 AGPS-DT AGT AHCTF1 AHCY AHCYL1 AHCYL2 AHI1 AHI1-DT AHRR AHSA2P AHSG
AIDA AIFM1 AIG1 AIM2 AIMP1 AIMP2 AIP AIRIM AJUBA AK1 AK2 AK3 AK4 AK6 AK9 AKAP1 AKAP1-DT AKAP19 AKAP2 AKAP6 AKAP8L AKAP9 AKIRIN2 AKNAD1 AKR1A1
AKR1B1 AKR1C3 AKR1E2 AKT1 AKT1S1 AKT2 AKT3 AKTIP AL008718.2 AL009181.1 AL020996.1 AL023806.1 AL023881.1 AL031432.3 AL031665.2 AL034428.1 AL034548.1 AL035420.3 AL035427.1 AL049597.2 AL049874.3 AL050320.1 AL050403.2 AL078581.3 AL078587.1
AL080276.2 AL109614.1 AL109923.1 AL110292.1 AL117332.1 AL121761.1 AL121790.2 AL132712.1 AL132712.2 AL132857.1 AL133396.2 AL133467.2 AL133551.1 AL137798.1 AL137802.2 AL137856.1 AL138831.2 AL139035.1 AL139124.1 AL139384.2 AL139412.1 AL157400.5 AL158151.3 AL158152.2 AL158835.2
AL160290.1 AL160291.1 AL160408.2 AL161668.1 AL161756.1 AL161937.1 AL161938.1 AL162231.2 AL162258.2 AL163973.3 AL353622.2 AL353708.3 AL353771.1 AL354707.1 AL354811.1 AL354861.3 AL354892.1 AL355297.3 AL355490.2 AL355802.3 AL355803.1 AL355870.1 AL356019.1 AL356309.1 AL356310.1
AL356441.1 AL356488.2 AL356859.1 AL357033.3 AL358613.2 AL358790.1 AL358933.1 AL359182.1 AL359878.1 AL359915.1 AL360012.1 AL360268.2 AL365205.4 AL365295.1 AL365356.4 AL365436.2 AL390195.1 AL390294.1 AL392046.1 AL392172.1 AL445490.1 AL451085.1 AL499627.1 AL512408.1 AL513165.1
AL513211.1 AL583722.2 AL590133.1 AL590422.1 AL590787.1 AL596202.1 AL627171.1 AL645608.1 AL645939.4 AL645941.1 AL662791.1 AL662844.4 AL691403.2 AL691482.3 AL807740.1 ALAD ALAS1 ALCAM ALDH18A1 ALDH1A2 ALDH1L1 ALDH2 ALDH3A2 ALDH4A1 ALDH7A1
ALDOA ALG1 ALG10 ALG10B ALG12 ALG13 ALG14 ALG2 ALG3 ALG5 ALG6 ALG8 ALG9 ALKBH3 ALKBH4 ALKBH5 ALKBH7 ALKBH8 ALMS1 ALOX12P2 ALS2 ALYREF AMACR AMBP AMBRA1
AMD1 AMDHD1 AMMECR1 AMN1 AMN1-AS1 AMOTL2 AMPD3 AMT AMZ2 AMZ2P1 ANAPC1 ANAPC10 ANAPC11 ANAPC13 ANAPC16 ANAPC2 ANAPC5 ANAPC7 ANG ANGEL1 ANGEL2 ANGPTL1 ANGPTL8 ANK3 ANKAR
ANKEF1 ANKFY1 ANKHD1 ANKHD1-EIF4EBP3 ANKIB1 ANKMY1 ANKMY2 ANKRA2 ANKRD1 ANKRD11 ANKRD13A ANKRD13C ANKRD13C-DT ANKRD17 ANKRD23 ANKRD24 ANKRD26 ANKRD34A ANKRD36 ANKRD36B ANKRD36C ANKRD37 ANKRD39 ANKRD40 ANKRD46
ANKRD49 ANKRD50 ANKRD54 ANKRD55-AS1 ANKRD62P1 ANKRD65 ANKS1A ANKS4B ANKZF1 ANLN ANO10 ANO6 ANO7 ANO8 ANP32B ANP32E ANPEP ANTKMT ANTXRL ANXA11 ANXA2 ANXA2R ANXA4 ANXA5 ANXA9
AOC4P AOPEP AOX1 AP000350.5 AP000547.3 AP000757.2 AP000769.2 AP001107.3 AP001107.5 AP001160.3 AP001172.2 AP001178.1 AP001267.1 AP001267.4 AP001269.4 AP001372.1 AP001432.1 AP001496.2 AP001628.1 AP002761.2 AP002807.1 AP003031.1 AP003064.1 AP003068.1 AP003119.3
AP003128.1 AP003419.3 AP004609.3 AP005329.3 AP1AR AP1G1 AP1G2 AP1S1 AP2M1 AP2S1 AP3B1 AP3M2 AP3S2 AP4B1 AP4E1 AP4M1 AP4S1 AP5M1 APBA3 APBB2 APC2 APEX1 APH1A API5 APIP
APLP1 APMAP APOA1 APOA5 APOB APOBEC1 APOC1 APOC2 APOC3 APOE APOH APOL2 APOLD1 APOM APOOL APP APP-DT APPBP2 APPL2 APRG1 APRT APTR APTX AQP10 AQP11
AQP7 AQR ARB2A ARF6 ARFGAP1 ARFGAP3 ARFGEF1 ARFGEF2 ARFIP1 ARFRP1 ARG2 ARHGAP1 ARHGAP11A ARHGAP11B-DT ARHGAP22 ARHGAP24 ARHGAP26 ARHGAP27 ARHGAP31-AS1 ARHGAP40 ARHGAP5 ARHGDIA ARHGEF1 ARHGEF17 ARHGEF17-AS1
ARHGEF2 ARHGEF2-AS1 ARHGEF25 ARHGEF3 ARHGEF37 ARHGEF40 ARID1A ARID1B ARID2 ARID3B ARID4A ARID4B ARIH1 ARK2N ARL14EP ARL2 ARL2-SNX15 ARL4A ARL4D ARL5A ARL5B ARL6IP1 ARL6IP5 ARL6IP6 ARL8B
ARMC1 ARMC5 ARMC8 ARMC9 ARMCX5 ARMCX5-GPRASP2 ARMH1 ARMH3 ARNT ARPC2 ARPC3 ARPC4 ARPC4-TTLL3 ARPC5 ARPC5L ARPP19 ARRB1 ARRB2 ARRDC1-AS1 ARRDC2 ARRDC3 ARRDC3-AS1 ARSB ARSG ARSK
ART4 ART5 ARTN ARV1 ASAH1 ASAH2B ASAP1 ASAP2 ASAP3 ASB1 ASB16-AS1 ASB7 ASB9 ASCC1 ASCC2 ASCC3 ASF1A ASF1B ASGR1 ASH1L ASNSD1 ASPH ASPHD1 ASPSCR1 ASTE1
ASXL1 ATAD1 ATAD2 ATAD2B ATAD5 ATAT1 ATE1 ATF1 ATF2 ATF3 ATF4 ATF5 ATF6 ATF6-DT ATF6B ATF7 ATF7-NPFF ATF7IP ATF7IP2 ATG10 ATG101 ATG13 ATG14 ATG16L1 ATG16L2
ATG2B ATG3 ATG4C ATG5 ATG7 ATG9A ATIC ATL2 ATM ATMIN ATN1 ATOSA ATOSB ATOX1 ATP11C ATP13A4 ATP1A1-AS1 ATP1B1 ATP1B3 ATP23 ATP2B1 ATP2B4 ATP5F1A ATP5F1C ATP5F1E
ATP5MC1 ATP5MC2 ATP5MC3 ATP5MF ATP5MF-PTCD1 ATP5MFP1 ATP5MG ATP5MJ ATP5MK ATP5PD ATP5PF ATP6AP1 ATP6AP1-DT ATP6V0A1 ATP6V0CP3 ATP6V0E1 ATP6V0E1P4 ATP6V1A ATP6V1B2 ATP6V1E1 ATP6V1E2 ATP6V1G1 ATP6V1G2 ATP6V1G2-DDX39B ATP8A1
ATP8B1 ATP8B1-AS1 ATP8B3 ATP9A ATPAF1 ATPAF2 ATPSCKMT ATR ATRAID ATRN ATXN1 ATXN1L ATXN2 ATXN2-AS ATXN2L ATXN7 AURKA AURKAIP1 AURKB AURKC AUTS2 AVIL AVL9 AVPI1 AXDND1
AXIN2 AXL AZGP1 AZI2 B2M B3GALNT2 B3GALT6 B3GLCT B3GNT3 B3GNT8 B4GALNT1 B4GALNT3 B4GALT3 B4GALT4 B4GALT5 B4GALT7 B4GAT1 B4GAT1-DT B9D1 B9D2 BABAM2 BACC1 BACE1 BAD BAG1
BAG3 BAG6 BAIAP2 BAIAP2-DT BAK1 BANF1 BANP BARHL1 BASP1 BATF2 BAZ1A BAZ1A-AS1 BAZ1B BAZ2A BAZ2B BBC3 BBIP1 BBIP1P1 BBOF1 BBOX1 BBS1 BBS10 BBS4 BBS5 BBS7
BBS7-DT BBX BCAM BCAN BCAN-AS2 BCAP29 BCAR1 BCAR3 BCAR4 BCAS2 BCAS3 BCCIP BCDIN3D BCDIN3D-AS1 BCKDHB BCKDK BCL10 BCL2L1 BCL2L1-AS1 BCL2L11 BCL2L13 BCL2L2 BCL2L2-PABPN1 BCL3 BCL6
BCL7C BCL9L BCLAF1 BCR BCRP2 BCS1L BDH1 BDH2 BEND3 BEND6 BET1L BFAR BFSP1 BHLHA15 BHLHE40-AS1 BICD2 BICRAL BIN1 BIN3 BIRC2 BIRC3 BIRC6 BISPR BIVM BKGD
BLM BLMH BLOC1S5 BLOC1S5-TXNDC5 BLOC1S6 BLTP3A BMAL2 BMF BMI1 BMP1 BMP4 BMS1 BMS1P4 BMS1P4-AGAP5 BNIP1 BNIP3L BOD1L1 BOLA1 BOLA3 BOLA3-DT BORA BORCS5 BORCS7 BORCS8 BPHL
BPI BPIFB2 BPIFB4 BPNT1 BPTF BRAT1 BRCA1 BRCA2 BRD2 BRD3OS BRD7 BRF2 BRI3 BRI3BP BRICD5 BRIX1 BRK1 BROX BRPF1 BRPF3 BRSK1 BRWD1 BRWD3 BSCL2 BSDC1
BSG BST2 BTBD1 BTBD16 BTBD19 BTBD3 BTD BTF3L4 BTG1 BTN2A1 BTN2A3P BTN3A2 BTNL12P BTRC BUD13 BUD13-DT BUD31 BX323046.1 BZW2 C10orf143 C10orf88 C11orf21 C11orf58 C11orf68 C11orf71
C11orf91 C11orf98 C12orf43 C12orf57 C12orf76 C14orf119 C14orf93 C15orf40 C15orf61 C16orf46 C16orf89 C16orf95-DT C17orf100 C17orf113 C17orf67 C17orf75 C18orf32 C18orf54 C19orf12 C19orf25 C19orf38 C19orf44 C19orf47 C19orf48P C19orf53
C1D C1orf105 C1orf174 C1orf220 C1orf50 C1orf52 C1orf74 C1QBP C1QTNF1 C1QTNF1-AS1 C1QTNF6 C1RL C1RL-AS1 C2 C20orf204 C20orf96 C22orf46P C2CD2L C2CD3 C2CD5 C2orf15 C2orf42 C2orf69 C2orf72 C2orf92
C3 C3orf38 C3orf86P C4BPA C4orf33 C4orf36 C4orf46 C5 C5AR1 C5orf15 C5orf22 C5orf34 C5orf47 C6orf136 C6orf62 C6orf89 C7orf25 C8orf76 C9orf43 C9orf85 CA13 CA14 CA2 CA5A CAB39
CABIN1 CABLES1 CABP1 CACNA1A CACNA2D4 CACNB1 CACNB3 CACNB4 CACTIN CACUL1 CACYBP CAGE1 CALCOCO1 CALCP CALD1 CALM1 CALM2 CALM3 CALR CALR3 CAMK1 CAMK2N1 CAMKMT CAMLG CAMTA2
CANX CAPG CAPN10 CAPN10-DT CAPN11 CAPN7 CAPNS1 CAPRIN1 CAPS2 CAPZB CARD10 CARD19 CARD8 CARF CARHSP1 CARHSP1-DT CARM1 CARMIL1 CARNMT1 CARS1 CARS2 CASC11 CASC3 CASP10 CASP7
CASP8 CASP9 CASS4 CAST CASTOR3P CASZ1 CAT CATSPER2P1 CATSPERD CATSPERG CBFA2T2 CBFB CBLB CBLL1 CBLL1-AS1 CBLN3 CBX1 CBX3 CBX4 CBX8 CBY1 CC2D2B CCAR1 CCAR2 CCDC107
CCDC121 CCDC125 CCDC126 CCDC13 CCDC13-AS1 CCDC137P1 CCDC138 CCDC14 CCDC142 CCDC149 CCDC15 CCDC150 CCDC159 CCDC162P CCDC163 CCDC167 CCDC171 CCDC174 CCDC18 CCDC183 CCDC194 CCDC25 CCDC28A CCDC28A-AS1 CCDC34
CCDC38 CCDC43 CCDC47 CCDC50 CCDC51 CCDC57 CCDC59 CCDC6 CCDC61 CCDC66 CCDC69 CCDC7 CCDC77 CCDC83 CCDC86 CCDC88A CCDC88B CCDC88C CCDC90B CCDC91 CCDC92B CCDC93 CCDC97 CCER1 CCL20
CCL27 CCL3L3 CCM2L CCN2 CCN5 CCNB1 CCNB1IP1 CCNC CCND3 CCNDBP1 CCNE1 CCNG2 CCNI CCNJL CCNK CCNL1 CCNT1 CCNT2 CCNYL1 CCP110 CCPG1 CCR1 CCR5AS CCRL2 CCS
CCSER2 CCT2 CCT3 CCT5 CCT6A CCT6B CCT7 CCT8 CCZ1B CCZ1P1 CD151 CD22 CD276 CD2AP CD2BP2 CD300LG CD320 CD46 CD46P1 CD55 CD68 CD74 CD83 CD8A CD99P1
CDADC1 CDAN1 CDC123 CDC14A CDC14B CDC16 CDC25B CDC25C CDC26 CDC27 CDC34 CDC37 CDC37L1 CDC37L1-DT CDC40 CDC42 CDC42BPA CDC42EP2 CDC42EP4 CDC42SE1 CDC45 CDC50A CDC6 CDC7 CDC73
CDCA2 CDCA5 CDCA7 CDCA8 CDH24 CDHR2 CDIP1 CDIPT CDIPTOSP CDK1 CDK11A CDK12 CDK13 CDK18 CDK19 CDK2 CDK2AP1 CDK4 CDK5RAP1 CDK5RAP2 CDK5RAP3 CDK6 CDK8 CDK9 CDKAL1
CDKL1 CDKL3 CDKN1A CDKN1B CDKN2AIP CDKN2C CDON CDPF1 CDR2 CDRT15P3 CDS2 CDV3 CEACAM16-AS1 CEACAM21 CEBPA CEBPB CEBPB-AS1 CEBPG CEBPZ CEBPZOS CELF1 CELSR1 CELSR3 CENPA CENPB
CENPBD1P CENPE CENPK CENPL CENPN CENPO CENPP CENPS CENPS-CORT CENPT CENPU CENPV CENPW CEP112 CEP120 CEP128 CEP152 CEP162 CEP20 CEP250 CEP290 CEP57 CEP57L1 CEP63 CEP68
CEP70 CEP76 CEP78 CEP83 CEP83-DT CEP85 CEP89 CEP95 CEPT1 CERK CERS2 CERS4 CERS5 CERS6 CERT1 CES1 CES2 CES3 CETN3-AS1 CFAP119 CFAP20 CFAP210 CFAP251 CFAP276 CFAP298
CFAP298-TCP10L CFAP36 CFAP410 CFAP418 CFAP52 CFAP54 CFAP61 CFAP65 CFAP65-AS1 CFAP68 CFAP69 CFAP74 CFAP96 CFB CFDP1 CFL1 CFL1P1 CFLAR CFLAR-AS1 CGGBP1 CGN CGRRF1 CHAC2 CHAF1B CHAMP1
CHCHD1 CHCHD10 CHCHD2 CHCHD2P1 CHCHD5 CHCHD6 CHD1 CHD2 CHD4 CHD6 CHD8 CHD9 CHDH CHEK1 CHEK2 CHERP CHGB CHIAP1 CHILL1 CHLSN CHMP1A CHMP4A CHMP4C CHMP5 CHMP6
CHMP7 CHN1 CHN2 CHODL CHORDC1 CHP1 CHPF CHPT1 CHRAC1 CHRD CHRM1-AS1 CHRNA2 CHST12 CHST13 CHST15 CHST2 CHSY1 CHTF8 CHURC1 CHURC1-FNTB CIAO2A CIAO2B CIAPIN1 CIB4 CIC
CIDEC CIDECP1 CILK1 CIMIP6 CIP2A CIPC CIRBP CIROP CIRSR CISD1 CISD2 CISD3 CISH CIT CITED2 CKAP5 CKMT2-AS1 CKS1B CLASP1 CLCF1 CLCN2 CLCN3 CLCN4 CLCN7 CLDN14
CLDN14-AS1 CLDN19 CLDN23 CLDN4 CLDN6 CLDN7 CLDND1 CLEC16A CLGN CLHC1 CLIC1 CLIC4 CLINT1 CLIP1 CLIP4 CLK1 CLK2 CLK3 CLK4 CLN3 CLN8 CLN8-AS1 CLNS1A CLOCK CLP1
CLPB CLPTM1 CLPX CLTA CLTB CLTC CLTCL1 CLUH CLUHP3 CLUL1 CLYBL CMC2 CMTM3 CMTR1 CMTR2 CNBD2 CNBP CNEP1R1 CNIH2 CNIH4 CNKSR1 CNKSR3 CNN3 CNNM1 CNNM2
CNOT1 CNOT11 CNOT2 CNOT4 CNOT6 CNOT6L CNOT7 CNOT8 CNP CNPPD1 CNPY4 CNTD1 CNTN2 CNTNAP2 CNTRL CNTROB COA1 COA3 COA5 COASY COBLL1 COCH COG1 COG3 COG4
COG6 COG7 COG8 COIL COL16A1 COL18A1 COL18A1-AS2 COL1A1 COL20A1 COL21A1 COL27A1 COL6A1 COL6A4P1 COLCA1 COLEC11 COMMD1 COMMD2 COMMD3 COMMD4 COMMD5 COMMD6 COMMD8 COMMD9 COMT COP1
COPA COPB1 COPB2-DT COPS2 COPS3 COPS4 COPS5 COPS6 COPS7A COPS7B COPS8 COPS8-DT COPS9 COPZ1 COPZ2 COQ10A COQ10B COQ3 COQ4 COQ6 COQ7 COQ7-DT COQ8B COQ9 CORO1C
CORO7 COTL1 COX11 COX14 COX15 COX16 COX17 COX18 COX19 COX20 COX4I1 COX5A COX6A1 COX6C COX7A2 COX7A2L COX7C COXFA4 CPA1 CPAMD8 CPAP CPD CPE CPEB3 CPED1
CPLANE1 CPLX2 CPNE1 CPNE8 CPPED1 CPS1 CPSF1 CPSF2 CPSF3 CPSF4 CPSF4L CPT1B CR1L CRABP2 CRACD CRAMP1 CRBN CRCP CREB1 CREB3 CREB3L3 CREB3L4 CREBL2 CREBRF CREBZF
CRELD1 CRELD2 CREM CRIPT CRK CRKL CRLF3 CRNKL1 CROCCP2 CROCCP3 CROT CRYBB2P1 CRYBG1 CRYGC CRYM CRYZ CS CSDE1 CSE1L CSF3 CSHL1 CSK CSKMT CSNK1A1 CSNK1D
CSNK1E CSNK1G2 CSNK1G3 CSNK2A1 CSNK2A2 CSNK2B CSPG4 CSPP1 CSRNP1 CSRNP2 CST13P CST3 CST9 CSTF1 CSTF2T CSTF3 CSTF3-DT CSTPP1 CT62 CT75 CTBS CTC1 CTCF CTDSP1 CTDSPL
CTDSPL2 CTH CTIF CTNNB1 CTNNBIP1 CTNNBL1 CTNND1 CTR9 CTRL CTSA CTSB CTTN CUEDC1 CUEDC2 CUL2 CUL3 CUL4A CUL5 CUL7 CUL9 CUTA CUTC CUX1 CWC15 CWC22
CWC25 CWC27 CWF19L1 CXADR CXCL11 CXCL17 CXCR2 CXXC1 CXXC4 CYB561D1 CYB5A CYB5D1 CYB5D2 CYBA CYBC1 CYCS CYFIP1 CYLD CYP1A1 CYP27A1 CYP2D6 CYP2E1 CYP46A1 CYP4A27P CYP4F11
CYP4F3 CYP4V2 CYP51A1 CYP51A1-AS1 CYP8B1 CYREN CYRIB CYSRT1 CYSTM1 CYTH1 D2HGDH DAAM1 DAB1 DAB2IP DAD1 DAG1 DAGLB DALRD3 DAP-DT DAP3 DAPK2 DAPK3 DARS2 DAXX DAZAP1
DAZAP2 DBF4 DBIL5P DBNDD1 DBNL DBR1 DCAF1 DCAF11 DCAF12 DCAF13 DCAF17 DCAF4 DCAF6 DCAF7 DCAKD DCDC1 DCDC2 DCK DCLRE1A DCLRE1B DCLRE1C DCP1A DCP2 DCPH1 DCTN1
DCTN2 DCTN4 DCTN5 DCTN6 DCTN6-DT DCUN1D2 DCUN1D3 DCUN1D4 DCUN1D5 DCXR DCXR-DT DDAH2 DDB1 DDB2 DDC DDIAS DDIT3 DDIT4 DDIT4-AS1 DDR1 DDRGK1 DDX1 DDX11L10 DDX17 DDX18
DDX19A DDX19A-DT DDX19B DDX21 DDX23 DDX25 DDX27 DDX39B DDX39B-AS1 DDX3X DDX42 DDX46 DDX47 DDX5 DDX50 DDX51 DDX52 DDX54 DDX55 DDX56 DDX59 DDX59-AS1 DDX6 DEAF1 DECR1
DECR2 DEDD DEF6 DEF8 DEFB123 DEK DELE1 DEMA1 DENND10 DENND1C DENND2B DENND3 DENND4B DENND5B-AS1 DENR DEPDC4 DEPDC5 DEPDC7 DEPP1 DERA DERL2 DESI1 DESI2 DET1 DGAT1
DGAT2 DGCR8 DGKA DGKD DGKE DGKG DGKQ DGLUCY DGUOK DHDDS DHFR DHFR2 DHH-AS1 DHODH DHPS DHRS12 DHRS13 DHRS2 DHRS3 DHRS4-AS1 DHRS4L2 DHTKD1 DHX16 DHX29 DHX30
DHX33 DHX34 DHX37 DHX38 DHX40 DHX57 DHX8 DIAPH1 DIAPH2 DICER1 DIMT1 DIP2A DIP2B DIP2C-AS1 DIS3 DIS3L DIS3L-AS1 DIS3L2 DISC1 DIXDC1 DKK1 DKKL1 DLAT DLC1 DLD
DLEU2 DLG1 DLG1-AS1 DLGAP4 DLGAP4-AS1 DLK2 DLL1 DLL3 DLL4 DLST DMAC2 DMAC2L DMAP1 DMPK DMTF1 DMTF1-AS1 DNA2 DNAAF1 DNAAF10 DNAAF11 DNAAF19 DNAAF2 DNAAF6 DNAAF9 DNAH14
DNAH7 DNAI4 DNAJA1 DNAJA2 DNAJA2-DT DNAJA3 DNAJB1 DNAJB12 DNAJB13 DNAJB2 DNAJB4 DNAJB5 DNAJB5-DT DNAJB9 DNAJC11 DNAJC14 DNAJC16 DNAJC17 DNAJC18 DNAJC19 DNAJC2 DNAJC24 DNAJC25 DNAJC25-GNG10 DNAJC27
DNAJC27-AS1 DNAJC5 DNAJC9-AS1 DNASE1 DNER DNLZ DNM2 DNM3 DNMBP DNMT1 DNMT3A DNMT3B DNPEP DNPH1 DNTTIP1 DNTTIP2 DOC2A DOC2B DOCK6 DOCK7 DOCK7-DT DOK4 DOK6 DOLK DONSON
DOP1A DOT1L DPAGT1 DPH1 DPH3 DPH6 DPH6-DT DPH7 DPM1 DPM3 DPP3 DPP8 DPP9 DPY19L1 DPY19L4 DPYSL2 DPYSL3 DR1 DRAM1 DRAM2 DRAP1 DRC10 DRC12 DRC2 DRC4
DRC7 DRC8 DRC9 DRG1 DRG2 DROSHA DSC2 DSCAML1 DSCR9 DSN1 DSP DSP-AS1 DST DSTYK DTD1 DTD2 DTL DTNA DTNB DTWD1 DTWD2 DUBR DUS1L DUS2 DUS3L
DUS4L DUSP1 DUSP10 DUSP11 DUSP13B DUSP14 DUSP15 DUSP16 DUSP19 DUSP28 DUSP3 DUSP6 DUSP7 DUT DUT-AS1 DUX4L18 DVL1 DVL3 DXO DYM DYNC1I2 DYNC1LI2 DYNC2H1 DYNC2I1 DYNC2I2
DYNLL1 DYNLL2 DYNLRB1 DYNLRB2 DYNLT4 DYRK3 DYRK4 DZANK1 DZIP3 E2F1 E2F2 E2F3 E2F4 E2F6 E2F8 E4F1 EAF1 EAPP EARS2 EBAG9 EBF4 EBLN3P ECD ECE2 ECH1
ECHDC1 ECSIT ECT2 EDAR EDC4 EDEM2 EDRF1 EEA1 EED EEF1A1 EEF1A1P23 EEF1AKMT1 EEF1AKMT2 EEF1AKMT3 EEF1B2 EEF1D EEF1E1 EEF1G EEF2 EEF2K EEFSEC EEIG2 EEPD1 EFCAB11 EFCAB14
EFCAB7 EFHB EFHC1 EFHD1 EFNA1 EFNA3 EFNA4 EFNA4-EFNA3 EFR3B EFTUD2 EGFL7 EGLN2 EGLN3 EGOT EHBP1 EHBP1L1 EHD1 EHHADH EHMT1 EHMT2 EI24 EIF1AD EIF1B EIF2A EIF2AK1
EIF2AK2 EIF2AK4 EIF2B1 EIF2B3 EIF2B4 EIF2B5 EIF2D EIF2S2 EIF2S3 EIF3A EIF3B EIF3D EIF3F EIF3G EIF3H EIF3J EIF3J-DT EIF3L EIF3M EIF4A1 EIF4A2 EIF4B EIF4E EIF4E2 EIF4EBP3
EIF4ENIF1 EIF4G2 EIF4H EIF5A2 EIF5B EIF6 EIPR1 ELAC1 ELAC2 ELAPOR1 ELAVL1 ELF1 ELF2 ELF3 ELK3 ELL ELL3 ELMO1 ELMOD2 ELMOD3 ELN ELOA-AS1 ELOF1 ELOVL1 ELOVL2-AS1
ELOVL6 ELP2 ELP3 ELP4 ELP6 EMC1 EMC2 EMC3 EMC4 EMC6 EMC7 EMC8 EMC9 EME1 EME2 EML2 EML4-AS1 EML6 EMP2 EMSY EMSY-DT ENAH ENC1 ENDOG ENGASE
ENKD1 ENKUR ENO3 ENOPH1 ENPP1 ENPP3 ENSA ENSG00000064489 ENSG00000100101 ENSG00000105793 ENSG00000111671 ENSG00000111850 ENSG00000115239 ENSG00000119812 ENSG00000120341 ENSG00000120709 ENSG00000124224 ENSG00000124593 ENSG00000130703 ENSG00000133961 ENSG00000139323 ENSG00000141858 ENSG00000141979 ENSG00000142539 ENSG00000150526
ENSG00000151327 ENSG00000152926 ENSG00000154874 ENSG00000156273 ENSG00000158169 ENSG00000164616 ENSG00000166272 ENSG00000166848 ENSG00000169093 ENSG00000170919 ENSG00000175170 ENSG00000176124 ENSG00000176222 ENSG00000176654 ENSG00000176933 ENSG00000177337 ENSG00000178636 ENSG00000180019 ENSG00000180071 ENSG00000180385 ENSG00000181741 ENSG00000182621 ENSG00000182912 ENSG00000183308 ENSG00000184414
ENSG00000185168 ENSG00000186301 ENSG00000186854 ENSG00000188223 ENSG00000188850 ENSG00000196096 ENSG00000196295 ENSG00000196605 ENSG00000196826 ENSG00000197670 ENSG00000197912 ENSG00000197943 ENSG00000198106 ENSG00000198948 ENSG00000200084 ENSG00000203321 ENSG00000203546 ENSG00000203709 ENSG00000203761 ENSG00000203804 ENSG00000204055 ENSG00000204060 ENSG00000204183 ENSG00000204422 ENSG00000204860
ENSG00000205361 ENSG00000205464 ENSG00000205794 ENSG00000206145 ENSG00000206828 ENSG00000211808 ENSG00000212978 ENSG00000213160 ENSG00000213228 ENSG00000213667 ENSG00000213888 ENSG00000214347 ENSG00000214369 ENSG00000214646 ENSG00000215067 ENSG00000215154 ENSG00000215464 ENSG00000215790 ENSG00000215878 ENSG00000216331 ENSG00000216519 ENSG00000216775 ENSG00000217862 ENSG00000218617 ENSG00000220347
ENSG00000220412 ENSG00000223375 ENSG00000223398 ENSG00000223635 ENSG00000223653 ENSG00000223725 ENSG00000223734 ENSG00000223745 ENSG00000223768 ENSG00000223799 ENSG00000223935 ENSG00000223984 ENSG00000224032 ENSG00000224043 ENSG00000224086 ENSG00000224157 ENSG00000224311 ENSG00000224321 ENSG00000224358 ENSG00000224467 ENSG00000224505 ENSG00000224535 ENSG00000224579 ENSG00000224647 ENSG00000224916
ENSG00000225506 ENSG00000225741 ENSG00000225813 ENSG00000225880 ENSG00000225969 ENSG00000225975 ENSG00000226239 ENSG00000226314 ENSG00000226355 ENSG00000226435 ENSG00000226803 ENSG00000226864 ENSG00000226912 ENSG00000227036 ENSG00000227110 ENSG00000227198 ENSG00000227236 ENSG00000227262 ENSG00000227370 ENSG00000227482 ENSG00000227589 ENSG00000227710 ENSG00000227722 ENSG00000227775 ENSG00000227845
ENSG00000227946 ENSG00000228043 ENSG00000228065 ENSG00000228175 ENSG00000228201 ENSG00000228265 ENSG00000228274 ENSG00000228288 ENSG00000228293 ENSG00000228327 ENSG00000228350 ENSG00000228393 ENSG00000228432 ENSG00000228507 ENSG00000228624 ENSG00000228709 ENSG00000228782 ENSG00000228806 ENSG00000228816 ENSG00000228839 ENSG00000229048 ENSG00000229143 ENSG00000229167 ENSG00000229204 ENSG00000229299
ENSG00000229498 ENSG00000229539 ENSG00000229582 ENSG00000229766 ENSG00000229862 ENSG00000229931 ENSG00000230021 ENSG00000230124 ENSG00000230201 ENSG00000230310 ENSG00000230438 ENSG00000230530 ENSG00000230647 ENSG00000230695 ENSG00000230866 ENSG00000230952 ENSG00000230953 ENSG00000230955 ENSG00000231079 ENSG00000231170 ENSG00000231188 ENSG00000231207 ENSG00000231471 ENSG00000231703 ENSG00000231770
ENSG00000231856 ENSG00000231909 ENSG00000232022 ENSG00000232065 ENSG00000232098 ENSG00000232104 ENSG00000232202 ENSG00000232504 ENSG00000232568 ENSG00000232603 ENSG00000232874 ENSG00000232947 ENSG00000233108 ENSG00000233255 ENSG00000233396 ENSG00000233672 ENSG00000233720 ENSG00000233797 ENSG00000233825 ENSG00000234233 ENSG00000234350 ENSG00000234494 ENSG00000234535 ENSG00000234617 ENSG00000234678
ENSG00000234690 ENSG00000234771 ENSG00000234832 ENSG00000235035 ENSG00000235042 ENSG00000235084 ENSG00000235166 ENSG00000235214 ENSG00000235354 ENSG00000235408 ENSG00000235501 ENSG00000235629 ENSG00000235945 ENSG00000235994 ENSG00000236021 ENSG00000236107 ENSG00000236153 ENSG00000236352 ENSG00000236527 ENSG00000236555 ENSG00000236591 ENSG00000236643 ENSG00000236677 ENSG00000237000 ENSG00000237092
ENSG00000237107 ENSG00000237126 ENSG00000237298 ENSG00000237301 ENSG00000237525 ENSG00000237668 ENSG00000237753 ENSG00000237786 ENSG00000237854 ENSG00000237879 ENSG00000237888 ENSG00000237945 ENSG00000238123 ENSG00000238279 ENSG00000238287 ENSG00000239523 ENSG00000239736 ENSG00000239899 ENSG00000239944 ENSG00000239969 ENSG00000240063 ENSG00000241991 ENSG00000242073 ENSG00000242507 ENSG00000242759
ENSG00000242797 ENSG00000243243 ENSG00000244513 ENSG00000244619 ENSG00000244879 ENSG00000245059 ENSG00000245112 ENSG00000245281 ENSG00000245322 ENSG00000245526 ENSG00000245552 ENSG00000245904 ENSG00000245910 ENSG00000245958 ENSG00000246250 ENSG00000246263 ENSG00000246334 ENSG00000246560 ENSG00000246898 ENSG00000247199 ENSG00000247317 ENSG00000247324 ENSG00000247699 ENSG00000247735 ENSG00000248121
ENSG00000248461 ENSG00000248821 ENSG00000248884 ENSG00000248925 ENSG00000248993 ENSG00000249216 ENSG00000249240 ENSG00000249333 ENSG00000249540 ENSG00000249572 ENSG00000249740 ENSG00000249773 ENSG00000249898 ENSG00000250045 ENSG00000250264 ENSG00000250299 ENSG00000250622 ENSG00000250666 ENSG00000251015 ENSG00000251131 ENSG00000251161 ENSG00000251569 ENSG00000252192 ENSG00000253126 ENSG00000253234
ENSG00000253257 ENSG00000253549 ENSG00000253582 ENSG00000253603 ENSG00000253633 ENSG00000253695 ENSG00000253720 ENSG00000253852 ENSG00000253959 ENSG00000254027 ENSG00000254054 ENSG00000254333 ENSG00000254363 ENSG00000254635 ENSG00000254678 ENSG00000254692 ENSG00000254699 ENSG00000254732 ENSG00000254762 ENSG00000254929 ENSG00000254979 ENSG00000255045 ENSG00000255054 ENSG00000255073 ENSG00000255104
ENSG00000255145 ENSG00000255234 ENSG00000255292 ENSG00000255339 ENSG00000255400 ENSG00000255401 ENSG00000255432 ENSG00000255439 ENSG00000255508 ENSG00000255517 ENSG00000255552 ENSG00000255568 ENSG00000255585 ENSG00000255663 ENSG00000255790 ENSG00000255872 ENSG00000255966 ENSG00000255992 ENSG00000256007 ENSG00000256028 ENSG00000256164 ENSG00000256206 ENSG00000256353 ENSG00000256377 ENSG00000256514
